Organism: Homo sapiens
Source: Enrichr library Rummagene transcription factors
Set type: gene sets mined from supplementary tables of open-access papers
Resource: https://rummagene.com/

Genes (10):
- IGF1 (insulin like growth factor 1)
- KRAS (KRas proto-oncogene, GTPase)
- TP53 (tumor protein p53)
- CCND3 (cyclin D3)
- ATG12 (autophagy related 12)
- GPCPD1 (glycerophosphocholine phosphodiesterase 1)
- MFN1 (mitofusin 1)
- CDKN1A (cyclin dependent kinase inhibitor 1A)
- ICAM1 (intercellular adhesion molecule 1)
- ADCY8 (adenylate cyclase 8)

Set: PMC9005964-DataSheet 1.xlsx-Sheet1-STAT1 STAT1
Study: PMC9005964
